microRNA set: GO0031434 mitogen activated protein kinase kinase binding
Species: Homo sapiens
Database: miEAA, miRWalk GO mature

microRNAs (28):
- hsa-let-7a-5p
- hsa-let-7g-5p
- hsa-miR-122-5p
- hsa-miR-125a-5p
- hsa-miR-125b-5p
- hsa-miR-186-5p
- hsa-miR-191-3p
- hsa-miR-191-5p
- hsa-miR-192-5p
- hsa-miR-199a-5p
- hsa-miR-21-5p
- hsa-miR-23b-3p
- hsa-miR-26b-5p
- hsa-miR-320a-3p
- hsa-miR-324-5p
- hsa-miR-331-3p
- hsa-miR-335-5p
- hsa-miR-346
- hsa-miR-34a-5p
- hsa-miR-378a-5p
- hsa-miR-423-3p
- hsa-miR-484
- hsa-miR-7-5p
- hsa-miR-744-5p
- hsa-miR-769-5p
- hsa-miR-92a-3p
- hsa-miR-98-5p
- hsa-miR-99a-5p
